Organism: Mus musculus
Source: Enrichr library MGI Mammalian Phenotype Level 4 2024
Set type: genes associated with a phenotype
Resource: http://www.informatics.jax.org/

Genes (24):
- Myog (myogenin)
- Trio (triple functional domain (PTPRF interacting))
- Myof (myoferlin)
- Slk (STE20-like kinase)
- Flnc (filamin C, gamma)
- Six1 (sine oculis-related homeobox 1)
- Pax3 (paired box 3)
- Rela (Rela proto-oncogene, NFKB subunit)
- Dll1 (delta like canonical Notch ligand 1)
- Cxcr4 (C-X-C motif chemokine receptor 4)
- Met (met proto-oncogene, receptor tyrosine kinase)
- Foxk1 (forkhead box K1)
- Tbx1 (T-box 1)
- Dock1 (dedicator of cytokinesis 1)
- Ep300 (E1A binding protein p300)
- Trim72 (tripartite motif-containing 72)
- Capn6 (calpain 6)
- Nkx2-5 (NK2 homeobox 5)
- Meox2 (mesenchyme homeobox 2)
- Itgb1 (integrin beta 1 (fibronectin receptor beta))
- Myod1 (myogenic differentiation 1)
- Abl1 (Abl proto-oncogene 1, non-receptor tyrosine kinase)
- Gab1 (growth factor receptor bound protein 2-associated protein 1)
- Lbx1 (ladybird homeobox 1)

Gene list: Abnormal Myogenesis MP:0000729
